Organism: Homo sapiens
Source: miEAA, NPInter precursor

microRNAs (2):
- hsa-mir-6838
- hsa-mir-191

microRNA set: RP11-38P22.2
